Organism: Homo sapiens
Source: Enrichr library Rummagene signatures
Set type: gene sets mined from supplementary tables of open-access papers
Resource: https://rummagene.com/

Labelled down (19):
- ALDOC (aldolase, fructose-bisphosphate C)
- ANAPC5 (anaphase promoting complex subunit 5)
- ARL2BP (ARF like GTPase 2 binding protein)
- BCS1L (BCS1 ubiquinol-cytochrome c reductase complex chaperone)
- CBX7 (chromobox 7)
- DNAJB2 (DnaJ heat shock protein family (Hsp40) member B2)
- KCNA3 (potassium voltage-gated channel subfamily A member 3)
- KLHL25 (kelch like family member 25)
- MAN2B2 (mannosidase alpha class 2B member 2)
- MAPK3 (mitogen-activated protein kinase 3)
- MAPRE1 (microtubule associated protein RP/EB family member 1)
- NDUFS8 (NADH:ubiquinone oxidoreductase core subunit S8)
- POLR3C (RNA polymerase III subunit C)
- RPL28 (ribosomal protein L28)
- SAMM50 (SAMM50 sorting and assembly machinery component)
- SCARB1 (scavenger receptor class B member 1)
- TELO2 (telomere maintenance 2)
- TSR1 (TSR1 ribosome maturation factor)
- VEGFB (vascular endothelial growth factor B)

Gene set: PMC10019710-pone.0281637.s005.xlsx-RA Down CC-Genes
Study: PMC10019710
